Organism: Homo sapiens
Source: ChEA3 tissue library, lung
Content: genes co-expressed with the factor in samples of this tissue

Co-expressed genes (300):
STK32B RSPO3 AQR SRC PGD CSGALNACT1 AKR1B10 GOLGA8T AKR1C3 LHX8 CA12 ADPRHL1 ATP8A2P1 ERLIN2 PPP2R2C EDA2R GSR NQO1 PRODH2 GDF7 DNAJC22 SLC16A4 B4GALT4 FOXI2 TRIML2
PLCD3 NOVA1 AICDA GABRB3 CRB1 FBXO17 AKR1C4 STAR RBBP8P1 RP11-350E12.5 RP11-329N22.2 SLITRK2 R3HDM2P2 AFF2 HNF1A NTNG2 TRIM16 UGDH KLF15 HNF4A PCBD2 ANKRD30A LGR4 IFNL3P1 HHIPL2
ANKRD34A PRYP1 HNF1B RP11-356M20.1 RP1-296G17.3 LMOD2 ALDH1A1 RP5-928E24.4 TMOD3 PDE1C ADAMTS18 MBTPS2 SNX18P12 GAN ARK2C ABTB3 PKDCC TRIM16L NR1H4 MAFA RPS27L THSD4 EPB41L1 TBR1 KDM3B
RP11-638L3.4 AC092638.2 AC004019.10 MAML3 ARSL PROSER3 GLI1 NPY4R2 DUX4L9 TCEANC RIPPLY3 PRYP3 PPIAL4G HS3ST3B1 PDLIM5 CTD-2062F14.2 MOBP RPS2P45 CPLX2 BCO1 ZNF285 RP11-252A24.2 AC090094.1 SLC35B4 FAM110D
GCNT3 LRP12 HAVCR1 G6PD GLP2R GGT1 OR7E148P POM121L9P TLCD2 NR0B1 ANXA13 IBA57 UCN3 ANO5 SRXN1 GAD2 SLC48A1 RP11-333E13.4 HTR1D EML1 DIS3L NPY4R UBE3D SYCP3 BICC1
IKBIP PLCXD1 SCLY KB-1980E6.2 CCL16 FADS2B TRIM6-TRIM34 ABC7-42418200C9.1 IGF1R MEIS3 PTGR1 ZNF618 CNNM1 PAQR5 OR8B5P CRTAP OR11K1P APOH DPF1 ANKS4B SGK2 SLC17A1 ANKRD20A9P CDH4 AC008686.1
ZNF688 CYP24A1 RUSC2 MSX1 MAS1 IDE MID1 TAS2R4 CELF5 TSKU TUBAL3 CDH13 CXXC4 ALDH3A1 PYGO1 FOXB1 PECR GPR20 KRT87P AC011043.1 SLC17A3 PRAMEF33 KCNJ16 ADRB1 ARIH1
FOXF2 RHPN2 USP27X RASA4B FXYD2 NRG1 ZNF280A ALDH1B1 CH17-296N19.1 BMERB1 CPEB1 AC004386.4 KIF3C HAO2 CNTN1 PMEL CHRD EYA4 CYP1D1P GLI2 CD99L2 IGSF11 VN1R53P DCAKD SLC7A11
RPLP0P2 HS3ST4 TGM6 RHOBTB1 PRKCA ADD2 ALG14 AIFM2 KCTD15 LGI1 STRN3 IGF2BP1 HECW1 MAP2K6 GRIA4 KRTAP4-16 TBX18 RP11-628J14.1 PDZD8 ABCB6 MICA MDGA2 SRARP PNMA2 AC002429.5
CDR2L WDR72 FDXR ZNF492 SNX18P13 GPX2 NLRP4 CPN1 THAP12P6 DKK1 RP11-382A20.3 SMO PARD3 CRIPT NEO1 ADCYAP1R1 RND2 CH507-42P11.1 CDKL1 MIR9-1HG KCTD1 RP11-333A23.2 HCN2 GABRA1 GPR45
DNM1 AC008694.3 MED15P6 ACTR3BP6 NEIL3 TNRC18P3 TRMT9B RP11-757O6.6 RP11-496I2.5 PCYT1B TERF2 AC026369.1 NF1P7 ASPH SCARB1 RP4-791K14.2 NEK4P2 RAB10 MYO1E MEIOSIN ABCC1 LMX1B ATE1 RPL23AP35 RP11-350G24.2
SYT12 NRBF2P4 OR4G11P PROP1 AC083899.1 NPFFR1 OSGIN1 ROCK2 TRAF6P1 AFMID FUT2 RP1-142F18.2 SPATA31D1 KCNS2 TMPRSS11B LAMB1 AMIGO2 FANCD2 RP11-290L1.6 LLNLF-136C3.1 GSTA10P REXO1L8P GABRA5 HACD3 OR52E3P

Transcription factor: AR (androgen receptor)
